KDM5B (lysine demethylase 5B)
Homo sapiens, RegNetwork

Targets (3):
- PAX9 (paired box 9)
- RB1 (RB transcriptional corepressor 1)
- FOXG1 (forkhead box G1)
